Gene set: {obesity}
Species: Homo sapiens
Database: Harmonizome dataset OMIM Gene-Disease Associations
Description: An eating-related disorder in which excess body fat has accumulated to such an extent that health may be negatively affected. It is commonly defined as a body mass index (weight divided by height squared) of 30 kg/m2 or higher.. A status with BODY WEIGHT that is grossly above the acceptable or desirable weight, usually due to accumulation of excess FATS in the body. The standards may vary with age, sex, genetic or cultural background. In the BODY MASS INDEX, a BMI greater than 30.0 kg/m2 is considered obese, and a BMI greater than 40.0 kg/m2 is considered morbidly obese (MORBID OBESITY). (Experimental Factor Ontology, EFO_0001073)
Link: http://www.omim.org/entry/601665
Set type: phenotype
Association: gene-phenotype associations by literature evidence for phenotype-causing gene mutations
Measurement: association by literature curation

Genes (1):
PYY
